Organism: Xenopus tropicalis
Source: Gene Ontology annotations
Aspect: molecular function
Evidence codes: IEA electronic annotation

Genes annotated directly (1):
- cmtr2: enables, IEA

GO term: methyltransferase cap2 activity
Catalysis of the reaction: a 5'-end (N(7)-methyl 5'-triphosphoguanosine)-(2'-O-methyl-ribonucleoside)-(ribonucleotide) in mRNA or snRNA + S-adenosyl-L-methionine = a 5'-end (N(7)-methyl 5'-triphosphoguanosine)-(2'-O-methyl-ribonucleoside)-(2'-O-methyl-ribonucleotide) in mRNA or snRNA + S-adenosyl-L-homocysteine + H+. This activity catalyzes the methylation of the ribose on the second transcribed nucleotide of mRNAs and snRNAs.
Identifier: GO:0120550
Synonyms: cap2-MTase activity
Parent terms: is a O-methyltransferase activity; is a RNA methyltransferase activity
